Organism: Homo sapiens
Source: Harmonizome dataset Roadmap Epigenomics Histone Modification Site Profiles
Set type: histone modification site profile
Association: gene-histone modification site profile associations by modification of histone near gene in cell or tissue
Measurement: histone DNA-binding by ChIP-seq

Genes (2216):
AASS, ABAT, ABCA17P, ABCA3, ABCB10, ABCB7, ABCC4, ABCC5, ABCD4, ABHD11, ABHD14A, ABHD14A-ACY1, ABHD14B, ABHD15, ABHD3, ABHD6, ABL1, ABRACL, ACAA1, ACACA, ACAT1, ACER2, ACP1, ACP2, ACSF2,
ACSL4, ACTG1, ACTN4, ACTR3B, ACTR5, ACTR6, ACVR2A, ACY1, ACYP2, ADAT2, ADD2, ADGRL1, ADI1, AFG1L, AGAP2, AGFG2, AGGF1, AGL, AGPAT5, AGTRAP, AHDC1, AHSA1, AIFM2, AIG1, AK2,
AK7, AK9, AKAP7, AKAP9, AKIRIN1, AKR7A2, ALDH3A2, ALDH4A1, ALG11, ALG14, ALG6, ALG8, ALKBH6, ALYREF, AMBRA1, AMDHD1, AMER1, AMFR, AMIGO1, AMPD3, ANAPC11, ANGPT1, ANKH, ANKRA2, ANKRD10,
ANKRD28, ANKRD36, ANKRD49, ANKRD50, ANKS3, ANXA4, ANXA5, AP1B1, AP1S2, AP2B1, AP3M2, AP4S1, APBA3, APBB3, APEH, APEX1, APEX2, APH1A, APLP2, APOBEC3C, APOM, APRT, APTX, ARAF, ARB2A,
ARFGAP1, ARFRP1, ARHGAP10, ARHGAP11A, ARHGAP19, ARHGAP19-SLIT1, ARHGAP4, ARHGDIA, ARHGEF12, ARHGEF40, ARID5B, ARIH1, ARIH2, ARL16, ARMC3, ARMC5, ARMC9, ARMCX3, ARMCX4, ARRDC2, ASAH2B, ASB3, ASCC1, ASH1L, ASPHD2,
ASTE1, ASXL1, ATAD2, ATAD3A, ATAD3B, ATF1, ATF6B, ATF7, ATF7IP2, ATG16L2, ATG3, ATG4D, ATG5, ATOSB, ATP5ME, ATP6AP2, ATP6V0B, ATP6V1E1, ATP8A1, ATP9B, ATRAID, ATRIP, ATRX, ATXN7L3, AUNIP,
AUP1, AURKA, AURKAIP1, AURKB, AZIN1, B3GALNT2, B3GLCT, B3GNT1, B4GALNT3, B4GALT7, BABAM1, BAD, BANF1, BBIP1, BBLN, BBS1, BBS5, BBS7, BBS9, BCAS4, BCKDHA, BCKDHB, BCKDK, BIRC3, BNIP1,
BNIP3, BNIP3L, BOLA1, BOP1, BORCS6, BORCS7, BORCS7-ASMT, BPNT1, BRF2, BRIX1, BRME1, BRMS1L, BROX, BRPF1, BRPF3, BTBD8, BTN2A3P, BTRC, BUD23, C11orf24, C11ORF48, C11orf65, C19orf47, C19orf73, C1orf159,
C1orf162, C1orf220, C1orf50, C1orf53, C1orf56, C1RL-AS1, C20orf96, C21orf58, C3orf38, C7orf57, C8orf76, C9orf163, CA5B, CACFD1, CACYBP, CALY, CAMSAP2, CAMTA1, CAP1, CAPN5, CARD19, CARHSP1, CARS1, CASK, CASP8,
CASP8AP2, CAT, CATSPERZ, CBFB, CBX1, CBX6, CBX8, CC2D1A, CCDC124, CCDC134, CCDC137, CCDC141, CCDC146, CCDC148, CCDC15, CCDC159, CCDC163, CCDC171, CCDC180, CCDC28A, CCDC40, CCDC42, CCDC43, CCDC50, CCDC61,
CCDC66, CCDC7, CCDC71L, CCDC83, CCDC87, CCDC88A, CCDC88B, CCDC90B, CCDC93, CCNB1IP1, CCNG2, CCNYL1, CCS, CCT6A3P, CCT6B, CCT7, CD101, CD2, CD37, CD55, CD63, CD69, CD72, CD99L2, CDAN1,
CDC123, CDC20, CDC7, CDCA2, CDCA5, CDIN1, CDK11A, CDK11B, CDK17, CDK19, CDK2, CDK5R1, CDK5RAP2, CDKN2A, CDKN3, CDNF, CDON, CDT1, CEBPG, CENATAC, CENPA, CENPM, CENPU, CEP112, CEP135,
CEP162, CEP19, CEP41, CEP72, CEP85, CEP89, CERS5, CETN2, CFAP119, CFAP418, CFAP52, CFDP1, CFL1, CGGBP1, CGN, CHAC2, CHCHD4, CHCHD7, CHD6, CHEK2, CHKB, CHKB-CPT1B, CHM, CHMP1A, CHPT1,
CHRAC1, CHRNA5, CHTF18, CIAO1, CIAO3, CIDECP1, CIP2A, CIRBP, CITED4, CKAP2L, CKAP4, CLASRP, CLBA1, CLCC1, CLCN7, CLIC3, CLIC4, CLIP2, CLIP4, CLN3, CLN5, CLN8, CLSTN3, CLTCL1, CMAHP,
CMIP, CMPK2, CMTM7, CNIH4, CNKSR2, CNOT10, COA6, COG6, COL6A1, COMMD4, COMMD9, COPE, COPG1, COPG2, COPRS, COQ4, COQ7, CORO1C, COX14, COX6A1, COX7A2, CPLANE2, CPQ, CPSF1, CPSF3,
CPTP, CR2, CRABP2, CRACR2A, CRADD, CREB3, CREB3L2, CREM, CRTC3, CRYZL1, CSTF1, CSTF2, CTDSP1, CTH, CTNNBIP1, CTNNBL1, CTSA, CTSB, CTSO, CTSW, CTU1, CUL3, CUX1, CXXC1, CYB5R3,
CYB5R5, CYBA, CYC1, CYP51A1, CYSTM1, CYTH2, DAAM1, DACT3, DANCR, DAPK2, DBI, DBNDD2, DCAF15, DCBLD2, DCP2, DCPS, DCTN2, DCUN1D3, DCUN1D4, DCUN1D5, DCXR, DDIT3, DDX11, DDX18, DDX19B,
DDX24, DDX27, DDX49, DDX51, DECR2, DEDD2, DEK, DENND10, DENND10P1, DENND11, DENND1B, DENND1C, DENND2C, DEPDC1B, DEPTOR, DGAT1, DGKE, DGLUCY, DHCR7, DHODH, DHRS1, DHRS13, DHRS3, DHRS4, DHRS4L1,
DHTKD1, DHX58, DISP1, DIXDC1, DLAT, DLEC1, DLG4, DLGAP5, DLK2, DLL1, DMAC2L, DNAAF5, DNAAF9, DNAH3, DNAH6, DNAI7, DNAJB14, DNAJC28, DNAJC30, DNAL4, DNM1P46, DNM3, DNPEP, DOT1L, DPCD,
DPH5, DPH6, DPH7, DPM2, DPP9, DPY30, DRAM1, DRAP1, DRG2, DSCC1, DSN1, DTD1, DTX3, DUS1L, DUS2, DUSP1, DUSP11, DUSP12, DUSP16, DUSP18, DUSP2, DUSP28, DUSP3, DUSP8, DXO,
DYNC2H1, DYNC2I1, DYNLRB2, DYNLT2, DYNLT2B, DYNLT3, DYRK3, DZANK1, DZIP3, E2F5, EBF1, EBP, ECI1, ECI2, EDEM1, EDEM3, EEA1, EEF1A1, EEF1AKMT1, EEF1AKMT2, EEF1AKMT3, EEF2KMT, EFCAB13, EFHD1, EFNA1,
EFNA4, EGR1, EHD3, EHD4, EID1, EIF1AD, EIF1AX, EIF1AY, EIF1B, EIF2AK4, EIF2B3, EIF2B5, EIF2D, EIF2S3, EIF3B, EIF3F, EIF3G, EIF4A3, EIF4H, ELF4, EMBP1, EMC4, EMC6, EMD, EME2,
EMG1, ENDOD1, ENDOV, ENO2, ENPP2, ENPP5, EOLA1, EP400P1, EPB41L2, EPB41L5, EPC2, EPM2A, ERAL1, ERBB3, ERCC3, ERCC4, ERCC6, ERCC6L2, ERI2, ERLEC1, ERLIN2, ERMAP, ERMN, ESCO1, ESPL1,
ESRRA, ESYT2, ETV5, EVI2B, EXOC3, EXOC3-AS1, EXOC7, EXOG, EXOSC1, EXOSC10, EXOSC5, EXPH5, EXT2, F11R, F2R, FAAP100, FAAP24, FAF2, FAM156A, FAM161A, FAM161B, FAM167A, FAM185A, FAM221B, FAM234A,
FAM24B, FAM24B-CUZD1, FAM3A, FAM66B, FAM86B1, FAM86C1P, FAM86EP, FANCA, FANCB, FANCD2, FANCE, FASN, FASTKD4, FBXL6, FCHO2, FCHSD2, FCRL6, FCSK, FDX2, FECH, FEM1A, FERMT3, FGD3, FGF9, FGFBP2,
FGGY, FHIP2B, FHIT, FIG4, FIGNL1, FIMP1, FKBP4, FKBP8, FKTN, FLJ30679, FLJ33534, FLVCR2, FMO5, FN3KRP, FNBP4, FOS, FOXP1, FOXRED2, FRA10AC1, FSIP1, FTO, FTSJ1, FUNDC2, FUS, FXN,
FZD2, G6PD, GABPA, GADD45G, GAK, GALE, GALNT7, GALT, GAN, GAPDH, GARS1, GAS1, GATD1, GDAP1, GEMIN8, GET1, GET4, GFI1, GGACT, GGCT, GGCX, GKAP1, GLB1L2, GLCCI1, GLE1,
GLO1, GLRX3, GLT8D1, GLUL, GMDS, GMEB1, GMIP, GMPPA, GMPPB, GNAI3, GNB1L, GNB2, GNS, GOLGA2, GOLGA3, GOLGA5, GOLGA8A, GOLGA8B, GON4L, GON7, GORASP1, GPATCH4, GPKOW, GPR157, GPR160,
GPR171, GPS1, GPS2, GPX4, GRHPR, GSR, GSS, GSTA4, GTF2E2, GTF2F1, GTF2F2, GTF3C6, GTPBP4, GUCD1, GUK1, GUSBP2, GXYLT1, GYPC, GYS1, H2AC11, H2BC11, H2BC18, H3C10, H3C3, H4C2,
H4C8, HABP4, HACD2, HACL2, HADH, HAR1B, HAT1, HAUS2, HAUS4, HAUS6, HCFC1, HCG4, HDAC5, HDAC6, HDDC3, HDGFL3, HDHD5-AS1, HDLBP, HEBP1, HEBP2, HECTD2, HECTD4, HELZ2, HENMT1, HEXD,
HEXIM1, HGS, HIF1AN, HIKESHI, HIP1, HIRA, HIRIP3, HLA-H, HLTF, HMGB2, HMGCL, HMGN5, HNRNPA0, HNRNPH2, HNRNPUL2, HNRNPUL2-BSCL2, HP1BP3, HPCAL4, HPD, HPS3, HRAS, HSBP1L1, HSCB, HSD11B1L, HSD17B14,
HSF2BP, HSPBP1, HTR7P1, HYAL3, HYCC1, HYKK, IBA57, ICA1L, ICAM1, ID1, ID2, IDH3G, IDNK, IFI27L1, IFI30, IFI6, IFIT2, IFITM1, IFNG, IFNGR1, IFRD2, IFT22, IFT56, IFT57, IFT70A,
IFT70B, IFT81, IFT88, IGHMBP2, IKBIP, IL6R, ILF3, IMPA1, IMPDH1, IMPDH2, INAFM1, INCA1, INCENP, ING4, INO80E, INPP4B, INPPL1, INTS11, INTS3, INTS8, IRAK1BP1, IRF1, IRF2BP1, IRF7, IRS2,
ISG15, ISOC2, ITGB1BP1, ITPR3, JAGN1, JAK3, JMJD4, JMJD7, JMJD7-PLA2G4B, JPT2, JPX, JRK, JTB, KAT5, KAT7, KATNB1, KCTD7, KDM1A, KDM6A, KDM8, KDSR, KGD4, KHK, KIAA0319, KIAA1143,
KIAA1958, KICS2, KIF15, KIF18B, KIF1C, KIF21A, KIF22, KIF3B, KIZ, KLC1, KLF11, KLHDC10, KLHDC2, KLHL24, KLHL26, KLRK1, KMO, KMT5A, KMT5C, KNL1, KPNA5, KRABD4, KRAS, KRCC1, KTI12,
KXD1, KYAT1, LAMP3, LAMTOR4, LAP3, LARS1, LARS2, LAS1L, LDAH, LENG9, LETM1, LHPP, LIMK2, LINC00235, LINC00240, LINC00324, LINC00574, LINC00652, LINC01547, LINC02908, LIPT1, LLGL1, LMAN2, LMF2, LMNB2,
LMNTD2, LOC100130987, LOC100130992, LOC100131496, LOC100132352, LOC100132891, LOC100133091, LOC100133315, LOC100268168, LOC100287042, LOC100288069, LOC100289561, LOC100294362, LOC100379224, LOC100499484, LOC100505666, LOC100506023, LOC100506469, LOC100506844, LOC100507373, LOC100507462, LOC100507501, LOC100507564, LOC100630923, LOC283922,
LOC339874, LOC344967, LOC399815, LOC642846, LOC643770, LOC645513, LOC652276, LOC728613, LOC728752, LOC81691, LONP1, LOXL1, LPAR2, LPGAT1, LRIF1, LRIG2, LRP10, LRR1, LRRC1, LRRC14, LRRC23, LRRC47, LRRC57, LRRC59, LRRC8A,
LRRCC1, LRTOMT, LSM14B, LSR, LTO1, LY6E, LY96, LYN, LYPLA2, LYRM7, LYRM9, LYSET, LYSMD1, LYSMD4, LZIC, MACF1, MAD1L1, MAFF, MAGEF1, MAGEH1, MAGOH, MAGOHB, MAL, MAN1B1, MAN2A2,
MAN2B2, MANF, MAP10, MAP2K2, MAP3K4, MAP3K7, MAP4K1, MAP4K2, MAP7D1, MAPK6, MAPK7, MAPKAP1, MARCHF3, MBD4, MCM3, MCM5, MCUR1, MDH2, MED11, MED16, MED19, MED22, MED27, MED7, METAP1D,
METTL1, METTL14, METTL22, METTL26, METTL8, MFAP3L, MGAT2, MGMT, MGST2, MIA3, MICU2, MIDEAS, MIEN1, MIF4GD, MIGA2, MINDY2, MINDY4, MINK1, MIPEP, MIR1282, MIR1915, MIR19A, MIR19B1, MIR20A, MIR2110,
MIR22HG, MIR3128, MIR3680-1, MIR3928, MIR3936HG, MIR4258, MIR4322, MIR4426, MIR4449, MIR4469, MIR4513, MIR4523, MIR4633, MIR4733, MIR4757, MIR4767, MIR564, MIR760, MIR92A1, MIR92B, MMAB, MMD, MOAP1, MON1B, MOSPD2,
MOSPD3, MPC1, MPC2, MPHOSPH6, MPI, MPP2, MPV17L2, MREG, MRM2, MROH8, MRPL23, MRPL37, MRPL4, MRPL41, MRPL45, MRPL49, MRPL52, MRPL9, MRPS17, MRPS18A, MRPS2, MRPS21, MRPS23, MRPS24, MRPS27,
MRPS9, MRTFA, MRTFB, MSRA, MST1, MSTO1, MSX2P1, MT1E, MT1F, MT1X, MT2A, MTAP, MTERF2, MTFR2, MTG2, MTHFD1, MTHFD2, MTHFR, MTHFSD, MTIF2, MTMR14, MTNAP1, MTOR, MTRES1, MTSS1,
MUL1, MUM1, MVB12B, MVD, MVK, MXD4, MYCBP, MYCBP2, MYEF2, MYH7B, MYO9A, N4BP2, NAA80, NAAA, NAB1, NAB2, NACC1, NADK, NAGK, NAGPA, NANP, NAP1L1, NAP1L5, NAPRT, NATD1,
NBAS, NBPF15, NBPF3, NCAPH2, NCDN, NDOR1, NDRG1, NDUFA13, NDUFA6, NDUFAB1, NDUFAF1, NDUFAF8, NDUFB11, NDUFS5, NDUFS6, NDUFS7, NDUFS8, NDUFV1, NDUFV3, NEIL1, NEIL2, NEIL3, NEK11, NEK8, NELFB,
NEMP1, NENF, NEURL2, NFIL3, NFKBIA, NFKBIZ, NFXL1, NFYA, NGDN, NIBAN1, NICN1, NIFK, NIP7, NIPSNAP3A, NIPSNAP3B, NKD1, NKRF, NLRC3, NLRX1, NMB, NME9, NMNAT3, NOC4L, NOL10, NOL6,
NOP9, NPL, NR1H3, NR3C1, NRAS, NRBP2, NSDHL, NSL1, NSMCE1, NSMCE2, NSMCE4A, NSUN4, NT5C, NT5DC3, NT5M, NTAQ1, NTHL1, NTNG2, NTPCR, NUB1, NUCB2, NUDT16, NUDT16L1, NUDT17, NUDT18,
NUDT22, NUDT5, NUDT7, NUDT9, NUMA1, NUP85, NUSAP1, NVL, NXPE3, OAT, OAZ3, OCEL1, OCIAD2, OFD1, OGDH, OGFOD3, OGG1, OIP5, OPTN, ORC1, OS9, OSBPL7, OSCP1, OSTC, OTUD4,
OXA1L, OXLD1, OXSR1, P3H1, PABIR3, PACRG, PAIP2, PAK4, PAN2, PANK4, PARD6B, PARN, PATJ, PAXIP1, PBK, PC, PCBP1, PCBP4, PCCB, PCGF1, PCGF3, PCNA, PCNT, PCSK4, PDCD5,
PDE4A, PDIA4, PDK2, PDP1, PDXDC2P-NPIPB14P, PEBP1, PEMT, PER2, PEX11A, PEX13, PEX3, PFKL, PFKM, PGAP1, PGGHG, PGM1, PHB1, PHB2, PHC1, PHETA1, PHF14, PHF2, PHF7, PHKA2, PHOSPHO1,
PHPT1, PI4KA, PIGA, PIGB, PIGW, PIGX, PIK3AP1, PIK3R1, PIK3R3, PIN4, PISD, PJA1, PKIA, PKN1, PKNOX1, PKP4, PLBD2, PLD3, PLEKHM1P1, PLEKHM2, PLK4, PLLP, PLPBP, PMEL, PMS2P4,
PMS2P5, PMVK, POC1A, POC1B, POC1B-GALNT4, POC5, POLA2, POLD3, POLDIP2, POLE, POLH, POLL, POLM, POLQ, POLR1C, POLR1G, POLR2J3, POLR3C, POLR3F, POLRMT, POM121C, POMZP3, POP4, PORCN, PPDPF,
PPFIA3, PPFIBP1, PPIF, PPM1D, PPM1J, PPM1L, PPP1R12C, PPP1R13L, PPP1R35, PPP1R3B, PPP1R3D, PPP2R3B, PPP2R5B, PPP2R5C, PPP2R5E, PPP3R1, PPP4R1L, PQBP1, PRC1, PRDM4, PRDX5, PRELID3B, PRH1-PRR4, PRKAA1, PRKCB,
PRKCSH, PRMT5, PROCR, PRPF31, PRPF38A, PRPS1, PRR12, PRR29, PRR5-ARHGAP8, PRR7, PRRT1, PRTFDC1, PRXL2A, PSAT1, PSEN2, PSKH1, PSMA4, PSMB7, PSMC1, PSMC4, PSMD11, PSMD14, PSMD4, PSMD9, PSMG4,
PSPC1, PTDSS2, PTK2, PTMA, PTOV1, PTPN7, PTPN9, PTRH1, PTRH2, PUDP, PUS1, PUS7, PWP1, PWWP2B, PXMP2, PXYLP1, PYCR2, QDPR, QSER1, QSOX1, QTRT1, RAB11FIP5, RAB19, RAB22A, RAB23,
RAB30, RAB35, RAB39B, RAB3A, RAB3GAP2, RAB3IP, RAB4B, RAB4B-EGLN2, RAB6A, RAB9A, RABEP2, RABEPK, RABGGTA, RABIF, RAD1, RAD51D, RAD52, RAD9B, RADX, RAET1K, RALB, RAMAC, RANBP2, RANBP6, RANBP9,
RANGAP1, RANGRF, RASA1, RASSF4, RASSF7, RB1, RBBP7, RBFA, RBM10, RBM11, RBM12B-AS1, RBM15B, RBM18, RBM19, RBM33, RBM41, RBM43, RBM8A, RBMS2, RBMX, RCAN1, RCCD1, RCHY1, RCN1, RCOR3,
RECK, RECQL4, REEP4, REEP6, RELA, RELB, RETREG1, RETREG2, REX1BD, REXO4, RFESD, RFNG, RFX5, RFXANK, RGS1, RGS2, RGS9, RHEB, RHOB, RHOT2, RIC8A, RILPL2, RIMKLB, RIN1, RIPK3,
RMC1, RMND5A, RMND5B, RNASEK, RNASEK-C17orf49, RNASET2, RNF115, RNF135, RNF139, RNF144A, RNF144B, RNF185, RNF26, RNF34, RNF44, RNU6ATAC, ROGDI, ROMO1, RP9, RPA2, RPAP1, RPAP3, RPGR, RPGRIP1L, RPIA,
RPL10, RPL13, RPL23AP82, RPL26L1, RPL27A, RPL36AL, RPL4, RPL7A, RPL7L1, RPLP2, RPP25L, RPP40, RPRD1A, RPS15A, RPS27L, RPS6KA5, RPUSD1, RPUSD3, RPUSD4, RRAGD, RRBP1, RRP1, RRP1B, RRP7BP, RRP9,
RSAD1, RSAD2, RSPH1, RSPH4A, RSRC1, RTL10, RTL6, RTN4, RTP4, RUNDC3B, RUNX3, RUSF1, RUVBL2, RXRA, S100A4, S100B, SAC3D1, SACK1D, SAMD9L, SAT1, SAT2, SCAF4, SCAMP1, SCAND1, SCAP,
SCARB1, SCCPDH, SCLY, SCPEP1, SCRN2, SDF2, SDF2L1, SDHAP1, SDHAP2, SDHB, SDR39U1, SEC14L2, SEC22A, SEC23IP, SEC61G, SECTM1, SEH1L, SEL1L, SELENOM, SEM1, SEMA3A, SEMA6C, SENP1, SENP3, SENP3-EIF4A1,
SEPHS1, SEPHS2, SEPTIN7P2, SEPTIN7P9, SERPINH1, SETD7, SFI1, SFT2D2, SGK3, SH2B1, SHB, SHISA5, SHMT2, SHOC2, SHPK, SIK2, SIK3, SIN3B, SIRAL1, SIRT6, SIVA1, SKAP2, SLC15A3, SLC20A1, SLC22A5,
SLC25A1, SLC25A13, SLC25A14, SLC25A24, SLC25A29, SLC25A44, SLC25A5, SLC25A5-AS1, SLC25A53, SLC25A6, SLC26A2, SLC27A4, SLC2A13, SLC35A2, SLC35A4, SLC35A5, SLC35B4, SLC35E2B, SLC35E3, SLC35F2, SLC35H1, SLC39A3, SLC41A1, SLC43A2, SLC4A8,
SLC52A2, SLC61A1, SLC66A3, SLC67A2, SLC71A2, SLC71A3P, SLC75A1, SLC9A6, SLC9B1, SLFN11, SLFN5, SLK, SLMO2-ATP5E, SLU7, SLX4, SMAD5-AS1, SMAD6, SMARCD1, SMC1A, SMCR8, SMG1, SMG6, SMG8, SMIM14, SMIM20,
SMIM26, SMIM8, SMPD2, SMPD4, SMYD3, SNAP29, SNAP47, SNF8, SNHG11, SNHG15, SNHG8, SNHG9, SNORA24, SNORA33, SNORA44, SNORA6, SNORA67, SNORA70G, SNORA71D, SNORA78, SNORD100, SNORD21, SNORD42B, SNORD45B, SNORD58A,
SNORD60, SNORD68, SNORD7, SNORD73A, SNORD87, SNORD98, SNRNP40, SNRPC, SNRPD3, SNRPF, SNTA1, SNX19, SNX24, SNX25, SNX29, SNX8, SNX9, SOCS1, SOCS5, SOD2, SORBS1, SORD, SOS1, SPAG16, SPAG5,
SPAG5-AS1, SPAG7, SPAST, SPATA13, SPATA2, SPATA24, SPATA33, SPATA6L, SPATA7, SPCS1, SPG11, SPICE1, SPIDR, SPIN1, SPNS1, SPOPL, SPPL2A, SPSB3, SPTLC2, SRBD1, SREBF2, SRGAP3, SRGN, SRM, SRSF1,
SSH3, SSR2, SSR4, SSRP1, ST20, ST6GALNAC4, ST7-AS1, ST7-OT4, STAG3L2, STAG3L4, STARD5, STAT1, STAT3, STK11, STK11IP, STK32C, STK40, STOML2, STPG2, STRADB, STUB1, STX4, STYK1, STYXL1, SUGP2,
SUMO3, SUPT16H, SUPT4H1, SUPT6H, SURF1, SURF2, SUV39H1, SUV39H2, SUZ12P1, SWI5, SWSAP1, SYNGR1, SYNGR4, SZRD1, TAB3, TADA1, TADA2A, TAF1, TAF2, TAF7, TAMALIN, TANGO2, TANGO6, TAOK2, TARBP1,
TATDN3, TAX1BP3, TBC1D25, TBC1D2B, TBL1X, TBL3, TCEAL1, TCEAL8, TCEANC, TCF25, TCF3, TEC, TEKT4P2, TELO2, TENT5A, TEPSIN, TEX22, TEX261, TFAP4, TFIP11, TGDS, TGFA, THADA, THAP1, THAP6,
THBS3, THG1L, THOC3, THSD1P1, THUMPD2, TICAM1, TIMCC, TIMM10, TIMM13, TIMM17B, TLCD3A, TLR1, TLR3, TM7SF2, TMA7, TMCO4, TMED1, TMEM101, TMEM117, TMEM126B, TMEM127, TMEM128, TMEM134, TMEM135, TMEM143,
TMEM147, TMEM14A, TMEM160, TMEM175, TMEM183A, TMEM183BP, TMEM185B, TMEM192, TMEM203, TMEM216, TMEM222, TMEM231, TMEM237, TMEM245, TMEM25, TMEM250, TMEM38B, TMEM41A, TMEM42, TMEM43, TMEM50B, TMEM62, TMEM72-AS1, TMEM8B, TMEM9,
TMEM94, TMLHE, TMPPE, TMSB10, TMTC4, TMX2, TMX2-CTNND1, TNFAIP3, TNFRSF14, TNIP2, TNPO1, TNRC6B, TOE1, TOMM20L, TOMM22, TOMM40, TOMM40L, TOMM6, TOP3A, TOP3B, TOR2A, TOX4, TP53INP2, TPCN2, TPD52L2,
TPGS1, TPRG1L, TRAF3, TRAK2, TRAPPC1, TRAPPC2B, TRAPPC5, TRIM23, TRIM44, TRIM46, TRIM56, TRIM68, TRIP11, TRMT10C, TRMT112, TRMT2A, TRMT2B, TRMT61A, TRNAU1AP, TRPC4AP, TRPT1, TRUB2, TSC2, TSGA10, TSLIG3A,
TSNARE1, TSNAXIP1, TTC12, TTC16, TTC21A, TTC21B, TTC22, TTC23L, TTC27, TTC3, TTC39C, TTC8, TTI1, TTLL12, TTTY15, TTYH3, TUBA1C, TUBGCP3, TUBGCP4, TUFT1, TUG1, TUT1, TXK, TXLNA, TXN,
TXNL4B, TYK2, TYW2, UAP1, UBA6, UBE2V2, UBE3C, UBL7, UBN2, UBR5, UBR7, UBTD2, UBXN1, UBXN2A, UBXN7, UBXN8, UCK1, UCK2, UCP3, UHMK1, ULK3, UMODL1, UMPS, UNC119B, UPF3B,
UPRT, UQCC1, UQCR11, URB1, URB1-DT, URGCP-MRPS24, URM1, USE1, USO1, USP14, USP31, USP32, USP40, USP42, USP46, USP51, UST, UTP15, UTP20, UTP25, UTP3, UVRAG, UVSSA, UXS1, VAC14,
VAMP5, VAMP7, VAPB, VCF2, VCPKMT, VKORC1, VMA12, VMA21, VMA22, VMAC, VMP1, VNN2, VPS18, VPS26C, VPS28, VPS29, VPS33A, VPS45, VRK3, VTA1, VTI1B, WARS1, WASF2, WASHC2C, WASHC5,
WBP4, WDR11, WDR13, WDR18, WDR24, WDR25, WDR31, WDR4, WDR54, WDR5B, WDR6, WDR81, WDR90, WDR93, WHAMMP2, WHRN, WSB2, WWOX, WWP2, XKR8, XPO5, XPOT, XRCC3, XXYLT1, XYLT2,
YARS2, YEATS4, YIF1A, YIPF3, YIPF6, YJU2, YPEL2, YWHAH-AS1, ZBED3, ZBED5, ZBTB20, ZBTB39, ZBTB45, ZBTB49, ZC3H11A, ZC3H18, ZC3H3, ZC3HAV1L, ZC3HC1, ZCCHC10, ZCCHC17, ZCCHC18, ZCCHC7, ZDHHC14, ZDHHC16,
ZDHHC2, ZDHHC21, ZDHHC23, ZDHHC8, ZFAND2A, ZFAND2B, ZFAND4, ZFP64, ZFP69B, ZFP82, ZFPL1, ZFYVE9, ZHX1-C8orf76, ZHX2, ZMIZ1, ZNF107, ZNF134, ZNF138, ZNF14, ZNF155, ZNF169, ZNF174, ZNF18, ZNF202, ZNF221,
ZNF226, ZNF23, ZNF230, ZNF234, ZNF235, ZNF250, ZNF252P, ZNF252P-AS1, ZNF254, ZNF256, ZNF260, ZNF263, ZNF274, ZNF28, ZNF281, ZNF283, ZNF3, ZNF304, ZNF319, ZNF32, ZNF324, ZNF333, ZNF33A, ZNF345, ZNF347,
ZNF354A, ZNF37A, ZNF382, ZNF384, ZNF385A, ZNF391, ZNF396, ZNF41, ZNF416, ZNF419, ZNF420, ZNF428, ZNF432, ZNF436, ZNF438, ZNF44, ZNF440, ZNF443, ZNF444, ZNF45, ZNF460, ZNF461, ZNF468, ZNF483, ZNF486,
ZNF491, ZNF497, ZNF510, ZNF513, ZNF517, ZNF524, ZNF527, ZNF529, ZNF543, ZNF544, ZNF546, ZNF547, ZNF549, ZNF551, ZNF561, ZNF562, ZNF566, ZNF568, ZNF569, ZNF571, ZNF573, ZNF574, ZNF575, ZNF582, ZNF584,
ZNF585A, ZNF585B, ZNF586, ZNF593, ZNF594, ZNF599, ZNF600, ZNF605, ZNF613, ZNF614, ZNF615, ZNF619, ZNF623, ZNF624, ZNF626, ZNF639, ZNF653, ZNF668, ZNF670, ZNF670-ZNF695, ZNF671, ZNF672, ZNF681, ZNF683, ZNF684,
ZNF70, ZNF709, ZNF71, ZNF710, ZNF724, ZNF726, ZNF737, ZNF749, ZNF763, ZNF765, ZNF768, ZNF772, ZNF773, ZNF776, ZNF781, ZNF784, ZNF787, ZNF789, ZNF790, ZNF792, ZNF799, ZNF808, ZNF813, ZNF816, ZNF816-ZNF321P,
ZNF829, ZNF830, ZNF846, ZNF85, ZNF850, ZNF875, ZNF880, ZNF90, ZNF93, ZP3, ZRANB1, ZRSR2, ZSCAN22, ZSCAN32, ZSWIM7, ZW10

Gene set: H3K9ac_CD8 Naive Primary Cells
